Kinase: CDK8 (cyclin dependent kinase 8)
Species: Homo sapiens
Database: KEA3, HIPPIE library
Content: binding partners from HIPPIE

Interacting proteins (216):
RYR2, KIF4A, HNRNPF, ERBB2, ZMYM4, GTF3C3, MED12, PCID2, PPFIA1, PRKDC, RBM33, AURKA, SLC4A1AP, THRAP3, MED10, SMAD2, XAB2, RBM4, PRMT5, KAT2B, MED30, MED18, BRCA1, NIPBL, NUP205,
RBM45, MYC, SMAD1, ESR1, TADA3, ZBTB35, RNF20, ZNF281, SUGP2, TP53BP1, SMARCB1, MCC, MDC1, GET4, WDR5, NRIP1, HDGF, NUDCD1, PRIM2, SEC13, THRA, SMC1A, BMPR1A, SEC16A, TAF1,
YWHAB, GPS2, PARP1, CDC16, BUD13, BAG6, BCL6, LZIC, DDX10, MED31, ELOA, KAT2A, STK38, PPIL2, RPA2, POLR2A, TBX3, CCNH, MED8, RNF40, EHMT2, HAT1, MED12L, CCND1, PNISR,
BCCIP, TAF6L, TP53, SMARCA2, MASTL, HNRNPL, GTF2F1, MED4, SRRM1, SMAD3, ZNF830, SREBF2, MFAP1, LAS1L, LARP7, TAF9B, GEMIN5, SMAD5, MTBP, MED15, WDR77, MED27, USP7, MED7, WDHD1,
MED23, PPM1G, PAF1, FBXW7, PPP1R12A, PPP4R3A, GTF3C5, MBP, HIVEP1, SREBF1, MED20, NACC1, WWP1, RIF1, MED16, POLR3C, EHMT1, CDK8, POLH, E2F1, MED11, GNL2, NSRP1, SMARCC2, SBNO1,
CELF1, MED28, SMC3, MLH3, MED26, SUZ12, WIZ, MTA3, PRIM1, GTF2E2, PES1, CCNT1, CTR9, MED13, SKIC8, SRGAP1, HIF1A, TCEA1, GTF3C1, MEPCE, HERC2, MED17, CDH1, UBL4A, ELOB,
MED1, TOP1, KRAS, MBIP, WAC, CREBBP, CTDP1, DUT, AQR, DENND4C, SUPT7L, CDK16, CDK11B, TRRAP, MED6, ARID4B, BRD4, KPNA2, CDKN2B, SURF6, MED19, BRIP1, ESF1, MED24, CDC37,
MED29, KAT14, MED22, BUB1, POLA2, CCT2, ISY1, BRD8, RBM28, SMARCA4, MYSM1, CCNC, MED13L, MAML1, SMARCC1, SGCG, GCFC2, MED9, H3-5, ERCC3, MED14, POLR1D, POLR2C, CDK9, MNAT1,
PCF11, MED25, MSH2, CDK19, GTF3C4, ZSCAN21, SFN, RAD18, MED21, GTF2E1, WAPL, POLA1, ESR2, MGA, CEBPB, YEATS2
